GO term: ventral trunk neural crest cell migration
Species: Bos taurus
Database: Gene Ontology annotations
Description: The movement of trunk neural crest cells from the neural tube, travelling ventrally through the anterior half of each sclerotome. Trunk neural crest cells that remain in the sclerotome form the dorsal root ganglia containing the sensory neurons. Trunk neural crest cells that continue more ventrally form the sympathetic ganglia, the adrenal medulla, and the nerve clusters surrounding the aorta.
Identifier: GO:0036486
Synonyms: trunk NCC migration through anterior sclerotome; trunk NCC migration within somite; ventral trunk NCC migration
Parent terms: is a trunk neural crest cell migration
Aspect: biological process
Evidence codes: IEA electronic annotation

Genes annotated directly (1):
- NRP2 (neuropilin 2): involved in, IEA
